Theria
Homo sapiens, miEAA, MirGeneDB node locus precursor

microRNAs (7):
hsa-mir-325 hsa-mir-483 hsa-mir-340 hsa-mir-1251 hsa-mir-3613 hsa-mir-671 hsa-mir-675
